Organism: Rattus norvegicus
Source: Gene Ontology annotations
Aspect: biological process
Evidence codes: ISO sequence orthology; ISS sequence or structural similarity

Genes annotated directly (1):
- Fgf1 (fibroblast growth factor 1): involved in, ISS; ISO

Further genes annotated to more specific terms (103):
Adamts16, Agt, Arg2, Bcl2, Bdnf, Bmp2, Bmp4, Bmp7, Bmper, Calb1, Cat, Cd44, Cer1, Cited1, Crlf1, Ctnnb1, Ctnnbip1, Dchs1, Dchs2, Dlg1, Dspp, Epcam, Eya1, Fat4, Fgf2,
Fgf8, Fgfr1, Fgfr2, Fmn1, Foxc1, Foxc2, Foxd1, Foxj1, Gata3, Gdf11, Gdnf, Gli3, Gpc3, Greb1l, Grem1, Gzf1, Hes1, Hey1, Hnf1b, Hoxa11, Hoxd11, Hs2st1, Hs3st3a1, Hs3st3b1, Ilk,
Kif26b, Lama5, Lhx1, Lzts2, Mir216a, Mir216b, Mir217, Myc, Nog, Npnt, Osr1, Pax2, Pax8, Pbx1, Pgf, Pkd1, Pspn, Ptch1, Rara, Rarb, Ret, Robo2, Sall1, Sdc1, Sdc4,
Sfrp1, Shh, Sim1, Six1, Slit2, Smad1, Smad2, Smad3, Smad4, Smad5, Smad6, Smad7, Smad9, Sox9, Spry1, Tacstd2, Tcf21, Tgfb1, Timeless, Tmem59l, Tshz3, Vcan, Wnt1, Wnt11, Wnt4,
Wnt6, Wnt9b, Wt1

GO term: mesonephric epithelium development
The process whose specific outcome is the progression of an epithelium in the mesonephros over time, from its formation to the mature structure. An epithelium is a tissue that covers the internal or external surfaces of an anatomical structure.
Identifier: GO:0072163
Parent terms: is a kidney epithelium development; part of mesonephros development
Child terms with annotated genes: mesonephric tubule development (104)
